3-O-Sulfogalactosylceramide (d18:1/24:1(15Z))
Homo sapiens, Harmonizome dataset HMDB Metabolites of Enzymes

Link: http://www.hmdb.ca/metabolites/HMDB12318
Set type: metabolite
Association: protein-metabolite associations by manual literature curation
Measurement: association by literature curation

Genes (60):
- ACER1 (alkaline ceramidase 1)
- GBA1 (glucosylceramidase beta 1)
- ASAH2B (N-acylsphingosine amidohydrolase 2B)
- ABCA7 (ATP binding cassette subfamily A member 7)
- CD1A (CD1a molecule)
- SMPD2 (sphingomyelin phosphodiesterase 2)
- CERS5 (ceramide synthase 5)
- B3GNT5 (UDP-GlcNAc:betaGal beta-1,3-N-acetylglucosaminyltransferase 5)
- PIGM (phosphatidylinositol glycan anchor biosynthesis class M)
- B4GALT6 (beta-1,4-galactosyltransferase 6)
- PIGK (phosphatidylinositol glycan anchor biosynthesis class K)
- PIGN (phosphatidylinositol glycan anchor biosynthesis class N)
- GAL3ST1 (galactose-3-O-sulfotransferase 1)
- LBP (lipopolysaccharide binding protein)
- CERT1 (ceramide transporter 1)
- PIGT (phosphatidylinositol glycan anchor biosynthesis class T)
- GLTP (glycolipid transfer protein)
- PIGL (phosphatidylinositol glycan anchor biosynthesis class L)
- PIGA (phosphatidylinositol glycan anchor biosynthesis class A)
- PIGQ (phosphatidylinositol glycan anchor biosynthesis class Q)
- PIGC (phosphatidylinositol glycan anchor biosynthesis class C)
- GALC (galactosylceramidase)
- GPAA1 (glycosylphosphatidylinositol anchor attachment 1)
- A4GALT (alpha 1,4-galactosyltransferase (P1PK blood group))
- PIGS (phosphatidylinositol glycan anchor biosynthesis class S)
- ENPP7 (ectonucleotide pyrophosphatase/phosphodiesterase 7)
- PIGP (phosphatidylinositol glycan anchor biosynthesis class P)
- GM2A (ganglioside GM2 activator)
- PIGX (phosphatidylinositol glycan anchor biosynthesis class X)
- ASAH1 (N-acylsphingosine amidohydrolase 1)
- CPTP (ceramide-1-phosphate transfer protein)
- NPC2 (NPC intracellular cholesterol transporter 2)
- PIGG (phosphatidylinositol glycan anchor biosynthesis class G (EMM blood group))
- CD1D (CD1d molecule)
- ASAH2 (N-acylsphingosine amidohydrolase 2)
- CD1C (CD1c molecule)
- PIGB (phosphatidylinositol glycan anchor biosynthesis class B)
- PIGO (phosphatidylinositol glycan anchor biosynthesis class O)
- UGCG (UDP-glucose ceramide glucosyltransferase)
- PLEKHA8P1 (pleckstrin homology domain containing A8 pseudogene 1)
- PIGV (phosphatidylinositol glycan anchor biosynthesis class V)
- SMPD3 (sphingomyelin phosphodiesterase 3)
- PIGW (phosphatidylinositol glycan anchor biosynthesis class W)
- PIGY (phosphatidylinositol glycan anchor biosynthesis class Y)
- CERS1 (ceramide synthase 1)
- CD1E (CD1e molecule)
- PIGH (phosphatidylinositol glycan anchor biosynthesis class H)
- PIGZ (phosphatidylinositol glycan anchor biosynthesis class Z (Gwada blood group))
- PLEKHA8 (pleckstrin homology domain containing A8)
- PIGF (phosphatidylinositol glycan anchor biosynthesis class F)
- GBA2 (glucosylceramidase beta 2)
- SMPD4 (sphingomyelin phosphodiesterase 4)
- SMPD1 (sphingomyelin phosphodiesterase 1)
- KLRB1 (killer cell lectin like receptor B1)
- CD1B (CD1b molecule)
- B3GALT5 (beta-1,3-galactosyltransferase 5)
- GBGT1 (globoside alpha-1,3-N-acetylgalactosaminyltransferase 1 (FORS blood group))
- PIGU (phosphatidylinositol glycan anchor biosynthesis class U)
- ACER2 (alkaline ceramidase 2)
- GLTPD2 (glycolipid transfer protein domain containing 2)
